# TG(14:0/20:1(11Z)/20:5(5Z,8Z,11Z,14Z,17Z))

Organism: Homo sapiens
Source: Harmonizome dataset HMDB Metabolites of Enzymes
Set type: metabolite
Association: protein-metabolite associations by manual literature curation
Measurement: association by literature curation

Genes (34):
- APOA1 (apolipoprotein A1)
- APOA4 (apolipoprotein A4)
- APOA5 (apolipoprotein A5)
- APOB (apolipoprotein B)
- APOC3 (apolipoprotein C3)
- APOE (apolipoprotein E)
- CD36 (CD36 molecule (CD36 blood group))
- CEL (carboxyl ester lipase)
- CES1 (carboxylesterase 1)
- CETP (cholesteryl ester transfer protein)
- CPT1A (carnitine palmitoyltransferase 1A)
- CPT1B (carnitine palmitoyltransferase 1B)
- CPT2 (carnitine palmitoyltransferase 2)
- DGAT1 (diacylglycerol O-acyltransferase 1)
- DGAT2 (diacylglycerol O-acyltransferase 2)
- LIPA (lipase A, lysosomal acid type)
- LIPC (lipase C, hepatic type)
- LIPE (lipase E, hormone sensitive type)
- LIPF (lipase F, gastric type)
- LIPG (lipase G, endothelial type)
- LPL (lipoprotein lipase)
- MGLL (monoglyceride lipase)
- MOGAT1 (monoacylglycerol O-acyltransferase 1)
- MOGAT2 (monoacylglycerol O-acyltransferase 2)
- MOGAT3 (monoacylglycerol O-acyltransferase 3)
- MTTP (microsomal triglyceride transfer protein)
- P4HB (prolyl 4-hydroxylase subunit beta)
- PLB1 (phospholipase B1)
- PNLIP (pancreatic lipase)
- PNLIPRP1 (pancreatic lipase related protein 1)
- PNLIPRP2 (pancreatic lipase related protein 2 (gene/pseudogene))
- PNPLA3 (patatin like domain 3, 1-acylglycerol-3-phosphate O-acyltransferase)
- PNPLA4 (patatin like domain 4, phospholipase and triacylglycerol lipase)
- SLC27A1 (solute carrier family 27 member 1)

Link: http://www.hmdb.ca/metabolites/HMDB42417
